# GO0004045 aminoacyl trna hydrolase activity

Organism: Homo sapiens
Source: miEAA, miRWalk GO mature

microRNAs (6):
hsa-miR-16-5p, hsa-miR-193b-3p, hsa-miR-26b-5p, hsa-miR-30a-5p, hsa-miR-33a-5p, hsa-miR-484
